# SDAD1

Organism: Homo sapiens
Source: Enrichr library BioPlex 2017
Set type: proteins that physically interact with the named protein or belong to its complex
Resource: http://bioplex.hms.harvard.edu/

Genes (13):
CDX1, FGF8, MAGEB10, MECP2, NAP1L1, NEMP1, PLEKHO1, RBM34, RPL18A, RPS14, TXNDC15, ZBTB38, ZNF512
